Bile Duct Diseases
Homo sapiens, Harmonizome dataset CTD Gene-Disease Associations

Link: http://ctdbase.org/detail.go?type=disease&acc=MESH:D001649
Set type: disease
Association: gene-disease associations by manual literature curation
Measurement: association by literature curation

Genes (26):
- FECH (ferrochelatase)
- TNF (tumor necrosis factor)
- CYP3A4 (cytochrome P450 family 3 subfamily A member 4)
- CXCL8 (C-X-C motif chemokine ligand 8)
- IL6 (interleukin 6)
- IL4 (interleukin 4)
- CYP1A2 (cytochrome P450 family 1 subfamily A member 2)
- ABCB1 (ATP binding cassette subfamily B member 1)
- IL1B (interleukin 1 beta)
- CASP3 (caspase 3)
- CAT (catalase)
- MAPK14 (mitogen-activated protein kinase 14)
- IFNG (interferon gamma)
- FOS (Fos proto-oncogene, AP-1 transcription factor subunit)
- CCL2 (C-C motif chemokine ligand 2)
- NR3C1 (nuclear receptor subfamily 3 group C member 1)
- MAPK1 (mitogen-activated protein kinase 1)
- GCLC (glutamate-cysteine ligase catalytic subunit)
- IL2 (interleukin 2)
- BAX (BCL2 associated X, apoptosis regulator)
- SOD2 (superoxide dismutase 2)
- NR0B2 (nuclear receptor subfamily 0 group B member 2)
- BCL2 (BCL2 apoptosis regulator)
- GCLM (glutamate-cysteine ligase modifier subunit)
- TXNRD1 (thioredoxin reductase 1)
- NFKB1 (nuclear factor kappa B subunit 1)
